# A7DTF1

Organism: Caenorhabditis elegans
Source: GTRD 18.06
Method: at least one ChIP-seq meta-cluster of the factor in the promoter, -1000 to +100 bp from the transcription start site

Bound genes (25):
sre-23, F15G9.t2, chst-1, F38E11.14, F15G9.t1, Y43F8C.22, spe-48, ZK994.t2, spgt-1, F15G9.8, ZK994.7, ZK265.10, wrt-3, F32E10.10, F55A11.11, C51F7.3, W03C9.9, C04A11.t1, F55A11.13, C41C4.11, F55A11.10, T06C12.16, mrps-28, C51F7.4, C41C4.9
